ethyl 4-(1H-indol-3-yl)butanoate
Homo sapiens, Probes & Drugs

Targets (6):
- CYP1A2 (cytochrome P450 family 1 subfamily A member 2): biochemical pActivity 5.6
- CYP2C19 (cytochrome P450 family 2 subfamily C member 19): biochemical pActivity 5.3
- CYP2C9 (cytochrome P450 family 2 subfamily C member 9): biochemical pActivity 5.1
- CYP2D6 (cytochrome P450 family 2 subfamily D member 6 (gene/pseudogene)): biochemical pActivity 4.75
- CYP3A4 (cytochrome P450 family 3 subfamily A member 4): biochemical pActivity 4.5
- FTL (ferritin light chain): biochemical pActivity 4.6
